Cell type: Macrophage, Colorectum, Colorectal Cancer
Species: Homo sapiens
Database: CellMarker 2.0
Cell Ontology: CL:0000235
Papers: Immune overdrive signature in colorectal tumor subset predicts poor clinical outcome. The Journal of clinical investigation 2019 (PMID 31524634) | Overexpression of transposable elements is associated with immune evasion and poor outcome in colorectal cancer. European journal of cancer (Oxford, England : 1990) 2021 (PMID 34492588)
Tissue: Colorectum
Condition: Colorectal Cancer

Marker genes (5):
- CD163 (CD163 molecule): experiment (PMID 34492588); review (PMID 31524634)
- CD68 (CD68 molecule): experiment (PMID 34492588); review (PMID 31524634)
- CD86 (CD86 molecule): experiment (PMID 34492588)
- MRC1 (mannose receptor C-type 1): reported as CD206; experiment (PMID 34492588)
- SIGLEC1 (sialic acid binding Ig like lectin 1): reported as CD169; experiment (PMID 34492588)
